# ceh-83 (Homeodomain-only protein)

Organism: Caenorhabditis elegans
Source: TFLink, small- and large-scale evidence

Targets (3):
dhs-8, sre-23, twk-5
